# ACVR2A (activin A receptor type 2A)

Organism: Homo sapiens
Source: KEA3, prePPI library
Content: binding partners predicted by PrePPI

Interacting proteins (702):
ABAT ABI1 ABL1 ABL2 ACAP2 ACIN1 ACVR1 ACVR1B ACVR1C ACVR2A ACVR2B ACVRL1 ADA ADAM17 ADNP ADRB2 AGT AGTR1 AGTR2 AHR AHSG AKT1 AKT2 AKT3 AKTIP
ALDH1A2 ALG5 ALK AMBN AMELX AMH AMHR2 AMOT ANKH ANKRD54 APC APOE APP AR ARAF ARFRP1 ARG2 ARL13B ARL6 ARNT ARRB2 ASB1 ASPN ATM ATP1B1
ATP7A AVP AVPR1A AXIN2 BBS2 BBS4 BBS7 BCL2 BCL2L1 BCL6 BCL9 BCOR BMI1 BMP10 BMP15 BMP2 BMP3 BMP4 BMP5 BMP6 BMP7 BMP8A BMP8B BMPER BMPR1A
BMPR1B BMPR2 BMX BRAF BRCA1 BTK BTRC CA2 CAMK1 CAMK2D CASK CASP3 CASP8 CAV1 CAV3 CBLB CCL5 CCNA1 CCNA2 CCNB1 CCNB2 CCND1 CCND2 CCND3 CCNE1
CCNE2 CCNG1 CCNY CD276 CD8A CDC27 CDC42 CDK1 CDK12 CDK13 CDK2 CDK4 CDK5 CDK5R1 CDK6 CDK8 CDK9 CDKL2 CDKN1C CDKN2B CEBPA CELF1 CEP57 CER1 CETN2
CHEK1 CHEK2 CHUK CITED1 CITED2 CNKSR3 CNR1 CNR2 CREB1 CRKL CSDE1 CSK CSNK1A1 CSNK1D CSNK1E CSNK1G1 CSNK2A1 CSNK2A2 CSNK2A3 CTNNB1 CTNNBIP1 CTSV CUL3 CYP27B1 DAXX
DBNL DDO DDX3X DISP1 DLL1 DLX5 DOCK7 DSCAML1 DVL1 DVL2 DVL3 DYNLT4 DYRK3 DZIP1 EDDM3A EDN1 EDN2 EGFR EIF2AK1 EIF2AK2 EIF2AK3 ENAM ENG ENPP1 EP300
EPB41L5 EPHA10 EPHA2 EPHA3 EPHA4 EPHA7 EPHB2 EPHB6 ERBB2 ERBB3 ERBB4 ERBIN ESR1 ESRRA ETS1 EXT1 EYA1 EZR FEM1A FER FGF10 FGF23 FGFR1 FGFR2 FKBP1A
FKBP1B FKBP4 FKBP5 FLT1 FLVCR1 FN1 FNDC3A FOXA2 FOXD1 FOXF1 FOXO3 FRK FRS2 FSHB FST FSTL3 FTMT FYN FZD1 GAB2 GATA4 GCH1 GDF1 GDF10 GDF11
GDF15 GDF2 GDF3 GDF5 GDF6 GDF7 GDF9 GDNF GFI1 GFPT1 GINM1 GIPC1 GLA GLI2 GNAQ GNAS GOPC GPC3 GPNMB GRB10 GRB2 GRK1 GRK2 GRK3 GRK5
GSK3B HCK HCLS1 HDAC2 HDAC4 HDAC6 HDAC7 HECTD1 HEPACAM2 HIF1A HIPK1 HIPK2 HIPK3 HMGB2 HOOK1 HOXA5 HOXB3 HSPA4 HSPA5 HTR2B HTRA1 HTT IBTK ID2 IFT172
IFT52 IFT88 IGF1R IGSF1 IKBKB IKZF1 IL17F IL6 IL6R IL6ST ILK ING2 INHA INHBA INHBB INHBC INHBE INPP5D INS INSR INTS2 INVS IRAK1 IRAK2 IRAK3
IREB2 IRS1 ITCH ITGA4 ITGA8 ITK ITSN1 JAG1 JAK1 JAK2 JAK3 JUN JUND KDR KIF3B KIN KIT KITLG KL KLF10 KLF4 KLK14 KMT2A KMT2E KRAS
L3MBTL1 LATS1 LCK LDB1 LDLRAD4 LEFTY1 LEFTY2 LEMD3 LGR4 LHX1 LIMK1 LMO2 LRP5 LRP6 LRRK2 LYN MAFB MAGI2 MAMLD1 MAP2K1 MAP2K4 MAP3K1 MAP3K10 MAP3K11 MAP3K13
MAP3K14 MAP3K15 MAP3K2 MAP3K20 MAP3K21 MAP3K3 MAP3K4 MAP3K5 MAP3K6 MAP3K7 MAP3K9 MAP4K3 MAP4K4 MAP4K5 MAPK1 MAPK11 MAPK14 MAPK3 MAPK6 MAPK8 MAPK8IP1 MAPK8IP3 MAPK9 MAPKAPK2 MAPRE1
MARK3 MATK MED1 MEN1 MGP MIA3 MIB1 MINK1 MINPP1 MITF MIXL1 MKKS MMP20 MOS MRE11 MSTN MTNR1A MTOR MYC NBN NCK1 NCK2 NCOA3 NDFIP1 NDFIP2
NEDD4 NEDD4L NEK6 NEK9 NELL1 NFKB1 NFKBIA NHLH2 NIPBL NKX3-2 NLK NODAL NOG NOS1 NOSIP NOTCH1 NOTCH2 NPHP1 NPPC NPR2 NR0B1 NREP NRIP1 NSD1 NTRK1
NTRK3 NUP133 OFD1 OSTN OTOR OXTR P2RX1 P2RX7 P2RY1 P2RY2 PAFAH1B1 PAK1 PAK2 PAK3 PAK4 PALS1 PARD3 PBX1 PBX3 PCSK5 PCSK6 PDCD4 PDGFA PDGFRA PDGFRB
PDLIM7 PDPK1 PEBP1 PEG10 PHKG2 PI3 PIAS1 PIAS2 PIK3CA PIK3R1 PIN1 PITX2 PKD2 PKDCC PKN1 PLA2G4A PLCG2 PLEKHA1 PLK1 PLK2 PLK4 PLPP3 PLS3 POMK POR
PPM1A PPP1R2 PPP2CA PPP2R1A PRDX1 PRKAA1 PRKACA PRKACB PRKACG PRKAR1A PRKAR1B PRKAR2A PRKAR2B PRKCA PRKCB PRKCD PRKCE PRKCI PRKCQ PRKCZ PRKD1 PRKDC PRKG1 PRP4K PSMD1
PSMD4 PSME3 PTEN PTGER3 PTGS2 PTK2 PTK2B PTK6 PTN PTPN11 PTPRK RAB23 RAD23B RAD50 RAF1 RARA RASA1 RB1 RB1CC1 RBL1 RBL2 RBM15 RBPMS RET RFX3
RGMA RGMB RHOA RICTOR RIOX1 RIPK1 RIPK2 RIPPLY2 RNF2 ROCK1 ROCK2 ROR2 RPGRIP1L RPS14 RPS17 RPS24 RPS6 RPS6KA2 RPS6KA3 RPS6KB1 RPS6KB2 RTTN RUNX1 RXRA RYK
SATB2 SBDS SCIN SCYL2 SEMG1 SF3B1 SFN SGK1 SH2B2 SHH SIN3A SIRT1 SKI SKIL SMAD1 SMAD2 SMAD3 SMAD4 SMAD5 SMAD6 SMAD7 SMAD9 SMAP1 SMO SMURF1
SMURF2 SNCA SNRK SNX6 SOCS1 SOCS3 SOCS5 SOS1 SOST SOX2 SOX6 SOX7 SOX9 SP1 SP3 SPI1 SPP1 SPTBN1 SRC SRPK1 SRPK2 STAM2 STAT1 STAT3 STAT5A
STAT5B STK11 STK25 STK3 STK4 STUB1 SUFU SUMO1 SUMO2 SUPT20H SYK SYNJ2BP TAB2 TAC1 TACR1 TAF4 TAL1 TAOK1 TAOK2 TAOK3 TAPT1 TBK1 TBX15 TBXT TCEA1
TCF15 TEC TEK TENM4 TERF1 TERF2 TESC TFAP2A TFG TGFB1 TGFB1I1 TGFB2 TGFB3 TGFBR1 TGFBR2 TGFBR3 TH THBS1 THRA TIAM1 TIE1 TJP1 TLR3 TNF TNFSF11
TNIK TNK2 TNKS TNKS2 TOB2 TP53 TRAF2 TRAF5 TRAF6 TRIB2 TRIB3 TRIM15 TRIM33 TSHZ1 TSSK6 TTK TUFT1 TWIST2 TWSG1 UBE2D1 UBE2D3 UBE3A UGDH ULK2 USP7
USP9X VCAM1 VDR VGF VWC2 WEE1 WNT3A WNT4 WNT5A WNT6 WNT8B WWOX WWTR1 XRCC5 YES1 YWHAB YWHAE YWHAG YWHAH YWHAQ YWHAZ YY1 ZAP70 ZBTB16 ZFYVE16
ZIC3 ZNF148
